Organism: Schizosaccharomyces pombe
Source: PomBase single-locus phenotype annotations

Genes whose perturbation gives this phenotype (1):
- dnm1 (dynamin-related GTPase Dnm1): dnm1delta (deletion, microscopy) PMID:39379376

Phenotype: normal ribosome hibernation during glucose starvation
A cellular process phenotype in which ribosome hibernation is normal (i.e. indistinguishable from wild type) during glucose starvation.
Identifier: FYPO:0008333
Parent terms: is a normal cellular process
